Organism: Saccharomyces cerevisiae S288C
Source: Gene Ontology annotations
Aspect: molecular function
Evidence codes: IBA biological aspect of ancestor; IDA direct assay

Genes annotated directly (4):
- AMA1 (Ama1p): enables, IDA PMID:15797379; IBA
- CDC20 (ubiquitin-protein transferase activating protein CDC20): enables, IDA PMID:15060174; IDA PMID:19362536; IBA
- CDH1 (Cdh1p): enables, IDA PMID:15060174; IDA PMID:19362536; IBA
- PEX12 (ubiquitin-protein ligase peroxin 12): enables, IDA (has input PEX10; part of protein polyubiquitination) PMID:35768507; IBA

GO term: ubiquitin ligase activator activity
Binds to and increases the activity of a ubiquitin ligase.
Identifier: GO:1990757
Parent terms: is a ubiquitin-protein transferase activator activity
